NFKB CHIPCHIP YOUNG ALL
Homo sapiens, SignatureDB (Staudt laboratory)

Genes (344):
ABHD8, ACTR3, AFTPH, AIM2, ALAS1, AP1S2, APBB1IP, AQP7, ARF3, ARHGAP4, ARHGEF2, ARL1, ARL6IP5, ASCL1, ASGR2, ATF6, ATP5MC1, BAG6, BAZ1B, BCL2A1, BCL6, BNIP1, BPI, TMEM258, ATG101, RGCC, CFAP20, SSR4P1, CFAP298, MAIP1, C3, LINC00852, SUGCT, CYREN, ARHGEF39, CA11, CAPG, CAPZA1, GOLM2, KNL1, CAT, CCDC88A, CCL1, CCL3, CCL4, CCL5, CCNL1, CCR1, CCRL2, CD37, CD55, CD58, CD69, CDCA7L, CDH15, CDKN1A, CFB, CHI3L2, CLCN1, CLEC10A, COX4I1, CREB1, CRYBA1, CSF2, CSF3, CST7, CTSC, CYB5A, CYP51A1, DBI, DBP, DDX21, DDX31, DDX47, DGCR6L, DGUOK, DHRS12, DMAP1, DPP3, DR1, EFEMP2, EFNB1, EIF2S3, ELF3, ELK1, ELP2, EMP3, ERAP1, ERBIN, ERCC1, EXTL2, FBXW4P1, FCAMR, FCAR, FCF1, FEN1, FERMT3, FHL3, FIBP, FLOT1, FUT4, GABPB2, GADD45B, GDF5, GINS1, GNA15, GNG5, GNL1, GOLPH3L, GPR132, GPR84, GPX1, GTF3C4, GTPBP4, GYPC, HADHA, HCST, H4C9, H4C12, HLA-B, HLA-F, HLA-G, HMGN4, HNMT, HOXA7, HSP90AB1, HSP90B1, HSPA1B, HSPA4L, ICAM1, ICAM4, IER3, IFNGR1, IFT74, IL1B, IL36G, IL2RG, IL6ST, CXCL8, ILK, INHBE, ISOC1, ITGA5, ITGAX, ITSN2, IVNS1ABP, JUN, KIAA0319, KLF15, LAGE3, LAMTOR2, LGALS1, LIM2, LIMK1, LIPT1, LMNA, LRRC19, LRSAM1, MAN2B1, MAPK6, MASTL, MCCC2, MDH1, MEF2B, MEPCE, MID1IP1, MIS18A, MLLT10, MMAB, MMP19, MMP8, MMP9, MRPL30, MRPL34, MRPS7, MTF2, MX2, NAP1L1, NAPA, NCR1, CYTOR, NDUFAF4, NECAP2, NFATC2, NFKB2, NFKBIB, NKG7, NME1, NOC3L, NOD2, NOLC1, NOVA1, NR1D1, NRAS, NRXN3, NUF2, NUP107, OAS3, OAZ1, OAZ2, ORMDL1, OXNAD1, P4HA1, PAFAH2, PAK4, PALM, PAN2, PCYT2, PDE6D, PEX13, PEX2, PHLDA1, PIBF1, PIGV, PILRA, PILRB, PKM, PLK1, PLXNB1, PMAIP1, PMS1, PMS2P1, POLB, POLD4, POLR1C, POLR2A, POLR3E, PPCS, PPFIBP1, PPP1R15B, PPP1R3B, PPP5C, PRDM1, PRDM11, PRDM8, PRKAB2, PTGS2, PTPN7, PTX3, QTRT2, RAB29, RABL2A, RABL2B, RAC2, RB1, RB1CC1, RBBP4, RFXANK, RGL1, RND1, RNF4, RPL27A, RPL39, RPL39L, RPS28, RPS8, RRP8, RS1, S100A12, S100A3, S100A4, S100A9, S100Z, SCARB1, SDF2L1, SELPLG, SEMA7A, SELENOW, SERPINB2, SERPINE1, SIRT2, SLAMF8, SLC1A3, SLC25A12, SLC30A7, SLC39A6, SLC7A1, SMPD1, SOX8, SPATA2, SPEF1, SQSTM1, SREBF2, SRF, SRSF2, ZNRD2, STAG3L4, STARD10, STAT1, STAT5A, STAT6, STXBP3, SVIL, SYNPO, TAGLN2, TAPBP, TATDN2, TBC1D19, TFAP2A, TFDP3, TFE3, TIMP1, TJP2, TLN1, TM4SF19, TMEM120A, TMEM141, IGFLR1, TMEM53, TNF, TNFRSF1A, TNFSF13, TNFSF13B, TNFSF14, TNIP3, TRAF1, TRAF3IP3, TRAPPC3, TRIM27, TRIM31, TRPM2, TSC22D2, TSPAN31, TTC17, UBE2H, UBE2L6, USP2, USP25, VAV1, VSIG4, WBP4, YIPF3, YME1L1, YWHAB, ZBTB11, ZCCHC4, ZDHHC6, ZFHX2, ZNF217, ZNF221, ZNF395, ZNF581, ZNF76, ZNHIT1
